Transcription factor: SOX30 (SRY-box transcription factor 30)
Species: Homo sapiens
Database: ChEA3 tissue library, prostate
Content: genes co-expressed with the factor in samples of this tissue

Co-expressed genes (300):
DAZL, AQP12A, BCL2L12P1, MTND3P16, AC092578.1, RP4-801G22.3, CTD-2593A12.3, C1orf185, RP4-771M4.2, RP11-122G18.9, RP4-633H17.2, AC007969.4, RPS17P1, AQP12B, RP3-336K20__B.2, AC016561.1, MTND4LP17, RP11-756P10.1, LIN28AP1, Z95704.3, MSGN1, RP11-690C23.3, RP4-682E18.1, RP11-270B14.1, MCFD2P1,
ACOT12, RPL3P13, CYCSP12, DPPA2P3, MRPL57P3, ADAD1, RP11-373N24.2, PRSS46P, AC092159.1, MAS1L, AC096649.1, ELOCP21, RP11-136I13.1, H1-8, RP11-369K17.2, RP3-522D1.2, C3orf22, RP11-98D18.7, RP11-517B11.6, AC092933.3, A4GNT, UBTFL8, PABPC1P7, EIF3KP1, UBL5P3,
FAM170A, MRPL50P1, RP11-731C17.1, CTD-2301A4.1, ASS1P7, RP11-480D4.4, RP11-435F17.3, CTXN3, AC005041.11, RP11-447H19.4, GUSBP6, GTF3AP1, DAP3P2, RPL6P9, C5orf52, VN1R13P, RP11-764I5.1, AC069213.4, ZDHHC19, CTC-447K7.1, RP11-492I2.1, NPY5R, RP11-451H23.1, RP11-478C6.1, IL17B,
RP11-416H1.1, RPSAP39, RP11-440D17.5, CTD-2522B17.8, RP5-837O21.2, OR7E122P, SLC25A31, RPL7P17, RPL23AP40, SEPHS1P6, POU4F3, RP3-520B18.1, RP11-550I24.3, CTC-563A5.4, DUX4L9, MARK3P3, GNAT1, ROPN1, RP11-449H3.2, GTF2F2P1, AOX3P, BRD9P2, RP11-648M2.1, OR13Z3P, KRT18P63,
CFAP100, SMIM23, HTR1F, RP11-457M11.6, RP11-123J14.4, RP11-332L8.1, HSPE1P23, MTCO2P21, HSD3BP3, RP11-72K17.1, RP11-669B18.1, TVP23BP1, CTD-3214H19.12, RP11-708J19.3, RXFP3, RP11-57B24.1, SNAI1P1, IL38, RPL21P42, ALG1L6P, TMED10P2, RP11-206P5.2, AC015977.5, RP11-466G12.2, COX6B1P5,
CTD-2235C13.1, AC007919.19, RP11-530A18.1, ACTG1P1, RP11-10L12.1, RP11-478C6.6, RP11-447L10.1, RPL17P17, OR14L1, RP11-546B8.3, DDX11L10, COX20P2, ALLC, SLC31A1P1, TRIML1, HMGB3P3, BCL9P1, HELT, ZNF474, CPA3, GAPDHP47, HMGA1P2, RP11-10K17.3, RP11-420L9.2, CTD-2275D10.2,
RP11-157J24.1, RP11-390G14.1, SPZ1, SETP11, HUS1B, SLC17A3, RP11-201K10.3, AC011242.5, GABRG1, RP11-798K23.5, ALG1L7P, GPX5, TMPRSS11GP, GMPSP1, RP11-72M10.4, LRRC14B, PRDX2P3, RP11-447H19.3, KRT18P15, DDTP1, ZNF33CP, CTD-2195M15.1, RP11-529A4.4, GCNT2P1, KCNMB2,
RPL12P21, TRIM61, MTATP6P13, CTD-2015H6.2, CCDC185, TEKT4, SETP17, AC016894.1, RP11-780M14.1, VN1R20P, AC009237.11, PLAC8L1, RP1-130G2.1, TXNRD3, RP11-26H16.4, SOWAHA, SEPHS2P1, GAPDHP59, AF196972.3, AC020550.7, RPL7P18, CTC-428G20.1, WBP11P1, RP11-395L14.13, PDHA1P1,
RAB5CP2, FOXD4L1, RP11-381E24.4, TMED11P, SLC6A7, RP11-83A24.1, MTND4P11, RP11-119J18.1, XBP1P1, RP11-529F4.1, RP11-384L8.2, ZNF732, PIP5K1P1, PRAMEF12, BTN1A1, ALMS1P1, ERICH6, RPL38P4, SLC25A2, TMPRSS7, ZNF366, TM4SF19-DYNLT2B, RP11-529H22.1, RPL7P15, PRAMEF22,
SLC34A1, NR1I2, RP11-281O15.7, RP11-163O19.8, RPS14P8, AC007679.4, SETP12, RP5-966M1.7, HSPA8P19, RP11-461G12.2, RP3-400B16.2, HMGB3P22, MTCO3P9, RP11-65E22.2, RP11-723O4.3, RPL7AP26, RP11-1029M24.1, SERBP1P3, TMCO5A, CCDC190, AFP, RP11-72K17.2, KRT8P29, AC011742.3, LARP1P1,
AC104451.2, ZNF603P, H1-6, MYL12BP2, ROPN1B, TLR9, PCDHA1, DPPA2P2, RPS4XP7, CTD-2375G15.1, RP11-299J3.6, HESX1, OR7E59P, GNL3LP1, SPINK8, RP11-567M21.3, CDHR2, TMPRSS11CP, AC010900.2, TEX44, ZNF602P, AC069257.6, HGFAC, AC138517.6, FOSL1P1,
PRSS45P, APOC4, AC132008.1, SMARCE1P6, OTP, RP11-214O14.1, RP11-456N14.6, TIFAB, SLC4A9, AC016577.1, BOLA2P2, FGF18, IL5, GBA3, AC092651.1, ARHGAP42P5, RPL30P4, RP11-546B8.6, HMGB1P27, NBPF22P, RP11-92K2.2, RP11-20I20.1, KCNK12, TTC23L, AANAT
